Phenotype: abolished galactose-specific flocculation
Species: Schizosaccharomyces pombe
Database: PomBase single-locus phenotype annotations
Description: A phenotype in which galactose-specific flocculation does not occur. Galactose-specific flocculation is the non-sexual aggregation of single cells, mediated by the binding of cell wall proteins on one cell to galactose residues on the other.
Identifier: FYPO:0005504
Synonyms: galactose-specific flocculation abolished
Parent terms: is a abolished biological process
Child terms with annotated genes: abolished galactose-specific flocculation during vegetative growth (4)

Genes whose perturbation gives this phenotype (2):
- cbf12 (DNA-binding transcription factor, CBF1/Su(H)/LAG-1 family Cbf12): cbf12delta (deletion, cell growth assay) PMID:23236291
- gsf2 (protein Gsf2): gsf2delta (deletion, cell growth assay) PMID:23236291

Further genes annotated to more specific terms (4):
- adn3 (transcription factor Adn3)
- adn2 (transcription factor)
- gms1 (Golgi UDP-galactose transmembrane transporter Gms1)
- mbx2 (MADS-box transcription factor)
